Organism: Mus musculus
Source: Alliance of Genome Resources curated wild-type expression
Aspect: anatomical structure

Genes expressed here (6):
- Itga6 (integrin alpha 6): (TS28, immunohistochemistry) PMID:21799154
- Lpar4 (lysophosphatidic acid receptor 4): (TS26, RNA in situ) PMID:20713964
- Lyve1 (lymphatic vessel endothelial hyaluronan receptor 1): (TS28, immunohistochemistry) PMID:21799154
- Ntn4 (netrin 4): (TS28, immunohistochemistry) PMID:21799154
- Pecam1 (platelet/endothelial cell adhesion molecule 1): (TS28, immunohistochemistry) PMID:25753034
- Thbd (thrombomodulin): (TS24, immunohistochemistry) PMID:28306049; (TS25, immunohistochemistry) PMID:28306049; 4 more

Further genes annotated to more specific terms (2):
Adam12 Gdnf

Structure: intestine vascular element
Identifier: EMAPA:38101
Parent terms: is a alimentary system vascular element; part of intestine
Child terms with annotated genes: small intestine vascular element (3)
